Organism: Homo sapiens
Source: ChEA3, ReMap ChIP-seq library
Content: genes near the strongest ChIP-seq peaks of the factor, merged over experiments

Putative targets (1445):
MIR125B1, BLID, RNY3P2, CRPPA, RN7SL459P, ELL2, ORMDL1, PMS1, POSTN, SOCS5, SRBD1, LINC02518, TMTC1, MIR1260B, CD200R1, PDLIM5, RPL24, ZBTB11, ZBTB11-AS1, KDM4E, RN7SL4P, MACO1, MAML2, RPTOR, RHCE,
CALHM5, CAAP1, RN7SL100P, TRPC4, ZNHIT6, THSD4, MIR583, LINC00615, CALHM4, RNU6-626P, DNM3-IT1, NRBF2, TMEFF2, RNU11-5P, CFH, FSTL1, SMC3, RNA5SP450, ZNF280D, OSGEPL1, NRDE2, OSGEPL1-AS1, SNORD72, RNA5SP26, PHLPP2,
LINC01040, CPA3, NCOA7, RNU6-34P, TENT5A, RPL37, DST, LINC02458, HKDC1, FGF7, BEND6, RNU7-156P, MXRA7, CCNA1, STRADB, KCNQ5-AS1, MYL12B, LINC01231, TOPORS, PKIA-AS1, RN7SKP51, TZMP1, CCDC7, EIF3J-DT, EIF3J,
SLC14A2-AS1, P4HA3, P4HA3-AS1, RBM7, CAV1, NFE2L2, LINC01378, C11orf71, AGPS, RNY4P36, RN7SKP18, AFDN-DT, ACO1, AFDN, RNU4-40P, RNA5SP246, LINC00691, USPL1, HMGB1, MIR6790, TCF4-AS2, PRKCH, KDM4D, SLC2A2, SMU1,
RNU6-223P, HECTD1, UBXN7-AS1, CWC15, PACRGL, CLK1, MTMR2, MIR548H3, GTF2F1, DNER, SYNJ1, VAPA, PAXBP1-AS1, FAU, MRPL49, CNIH1, RORA, PPM1H, FBXW11, CARD6, ENC1, HEXB, PANX2, UBXN7, DBR1,
TOP2A, STIM2, GPR88, TMEM71, RNU6-958P, LINC01213, PRRC2C, PPP1R1C, AHI1, LINC02424, SLC22A23, AHI1-DT, CT62, LEUTX, RNU7-96P, MIR6885, RNU4-58P, NUDCD1, ENY2, ALYREF, IVNS1ABP, TGFBR2, MIR561, MIR4782, JMJD6,
METTL23, ETFA, NFYA, LINC02413, CRYBG2, SRSF8, H2AC19, ZNHIT2, TIPARP, IL6ST, SLC35D1, ANAPC11, ZNF703, STK38L, ZRANB2, ZRANB2-DT, RFPL4B, TIPARP-AS1, CRNDE, IRX5, RN7SL300P, H2AC18, FYTTD1, MYOT, MIR605,
SNORD114-31, CER1, SLC2A12, TMEM232, TBC1D19, SNORD114-30, HSPBAP1, SLC49A4, ERRFI1, VIM, MIR101-1, THBS2, H3C15, RNU7-197P, MIR7847, CLXN, COPS5, RNA5SP268, PSEN1, SLC25A46, MIR3671, HOATZ, NPB, TGFB2-AS1, TGFB2,
MIR4503, AGBL2, RNU6-661P, INTS6-AS1, H3C14, KLHL28, KDM1B, MIR4484, TPMT, MIR34C, RNU6-251P, XIRP2-AS1, TMEM229A, VIM-AS1, MCCC1, TSPYL1, MIR4529, C1orf174, UROS, PRSS22, RN7SL141P, MIR34B, RWDD3, LINC01134, SNORD114-29,
NUP54, GTPBP8, FBXW7, MIR4453HG, BCCIP, MIR4453, MIR4804, BTG4, INTS6, RN7SKP194, ANKRD34B, LINC01504, ATF4, MEGF9, EXOSC9, ANKRD22, MYL12A, REPS1, RBBP6, LINC00499, SNORD114-28, NFKBIZ, ACTA2, FAS, SNHG15,
SNORA9, CCM2, ANXA5, PLK2, MFSD11, CENPC, SNORA70D, RUBCN, CARMIL1, ANXA3, DDX5, MIR5047, MIR3064, POLG2, CEP95, ERMAP, ODAD1, MIR636, OARD1, SVBP, MIR6751, WASF3-AS1, B4GALT6, RNU7-85P, COPS2,
GALK2, EMP3, SNORD114-27, PHF20L1, SRSF2, RN7SL706P, SPTB, MIR99A, MIRLET7C, GSN-AS1, BNC2-AS1, MAPDA, LCMT2, SPDYA, RNU6-634P, RAB30, RAB30-DT, RNY1P12, CCR5, PLSCR1, RNU6-13P, TEX41, NSMCE1, RNU6-1301P, NIPAL3,
RNA5SP499, RN7SKP105, TM7SF2, SNORD114-26, ST6GALNAC5, TRAF3IP2-AS1, REV3L, LINC01915, DHX57, MORN2, SLC14A1, ZCCHC9, RN7SL571P, CKMT2-AS1, STPG1, GHSR, STARD13-IT1, CSPP1, RIGI, ICA1, RNU6-543P, PRR16, LINC01020, ARMC8, RNU6-1263P,
DCBLD2, LINC01415, HSBP1, SNORD114-25, PAPPA-AS2, PGCKA1, RNA5SP170, LINC00911, TXK, BRINP3, BRINP3-DT, ZBED11, STAP1, FBXL5, CEP97, GULP1, HOXB2, HOXB-AS1, HOXB-AS3, HOXB-AS2, RNU2-31P, IL31RA, ANXA4, TAF2, LINC01477,
C6orf141, RASGRP3, SMIM43, PPP2R3A, CASP6, PCDH9-AS1, PNISR, LINC02461, LINC00457, RNU6-410P, SNORD114-24, GNAQ, CUTALP, MIR4268, LINC01803, RFXAP, VCL, RPA4, MIR4731, PRKAA1, RNU6-1138P, TM4SF20, PRKCA-AS1, NCAM1, RNU2-60P,
KLHL30, COX10-DT, COX10, LNCPRESS2, OXSR1, RN7SL370P, MIR4491, RNU7-41P, LNCAROD, LINC01614, WWC2-AS2, WWC2, RNA5SP285, ERICH3-AS1, TMEM100, LINC00682, ARHGAP31-AS1, UAP1, MIR620, C10orf90, LAYN, MIRLET7A1, MIRLET7F1, MIRLET7D, SNORD114-23,
SYVN1, TRAPPC6B, LYSMD2, TMOD2, CDC16, MIR548AR, PIGN, RELCH, RNA5SP294, RGS1, PCM1, ERBB4, CCDC192, ZDHHC21, MIR548AK, SEC61A2, PSPN, PNN, RNU2-52P, TOP1, C5orf15, RN7SKP97, SNORD114-22, NADK, RNU6-851P,
H4C15, RN7SL538P, TRAPPC3L, MYO1G, POLI, EGFR, RNU1-58P, BIRC3, LINC02227, LINC01198, TPD52L1, PBX3, LARS2, IPO11, DIMT1, RNA5SP115, NDUFB6, FASTKD3, CFAP90, MTRR, MIR1208, H4C14, MED13L, RN7SL320P, PLA2G12A,
USP3, PHKA2, CFAP99, LINC00687, SNORD114-21, KMT2E-AS1, LINC01004, KMT2E, SLC7A8, SYT14, PPP1R15B, MIR4716, RNU6-952P, RNU6-474P, DLD, ZFYVE28, NSMAF, GJD4, LINC02017, LRRC70, H3-3A, LOXL4, SLITRK4, LINC01052, LTA4H,
IDI1, WDR37, PANX1, LINC02329, ARHGAP31, GIPC2, MIR186, RNU6-262P, DNAJC25, DNAJC25-GNG10, RAB3GAP2, SNORD114-20, BUB1, BIRC2, ARHGEF33, EYA1, LINC00868, DNAJB4, PPP1R42, FUBP1, RNU6-534P, MTPN, MMP20, ANGPT1, RNU6-1197P,
WAPL, MIEF1, PPEF2, CNTLN, PCYT2, METTL27, RN7SL737P, SNORD70, SNORD11B, SNORD11, ORC5, RNF212B, LAMA4, TSPAN5, CCDC54, PMP22, RNU7-120P, CYTIP, FRMD6-AS1, TSPAN15, SUPV3L1, RNA5SP397, RPS19BP1, SGO2, MIR6818,
LINC01150, DYNC1I2, TRABD, LINC02603, RHOBTB1, MIR181B1, LAMP5, MIR181A1, RUFY2, TMC3-AS1, UBN2, GPC6-AS1, GNG11, STARD5, ATF7, LINC02860, RNA5SP227, PTGR1, GSAP, MSRB2, RGS2, COL3A1, CAST, LAMP5-AS1, SNORA70E,
RAP2B, BMPR1B-DT, BMPR1B, RNU6-312P, KIF21A, CCNT2-AS1, CCNT2, VRK3, ZNF473, ATF7IP, CCR2, HACD4, ZFP69B, FLYWCH2, PKHD1L1, RNA5SP89, LINC02039, TMEM182, SLC67A2, RNU6-482P, RNU5E-6P, DYNLT4, PLK3, BTBD19, CHRNA1,
NOP58, RABL3, ACTR2, LINC01339, LINC02531, RNU6-142P, METTL21A, GTF2E1, LTF, RTP3, LINC01883, CCNL1, RNU6-653P, LINC02032, LINC02186, LINC02185, PRDM13, RN7SL242P, KCNE3, INSIG2, KLF18, RN7SL479P, KLF17, DIS3, HECA,
PIBF1, DFFB, CEP104, NCEH1, RHOBTB3, TEAD1, HEY2, FBXW2, MIR8055, LNPEP, RNU6-91P, ARHGAP12, MACC1-AS1, HMMR-AS1, STX2, FMO2, HMMR, RNU6-10P, NUDCD2, WNK1, RNU4ATAC16P, ALDH9A1, RNU6-1329P, OR2B2, RNU7-26P,
H2AC17, H3C12, H2BC17, SCHIP1, EBAG9, SLC39A12, ARHGAP42, FMNL2, COMMD9, RNU6-541P, RNA5SP259, EXTL3, RIC1, ITGB8, STARD13-AS, SGTB, NLN, RNU6-428P, RNU6-550P, ELOVL5, ECT2, RNU6-334P, MIR1302-7, LINC02262, ALKBH7,
SNORD114-19, LINC02263, HGF, LINC01558, IFT74, RN7SL424P, HPGD, RN7SKP45, MIR4683, RN7SKP198, MIR5580, TGM7, PLAA, GPR4, OPA3, PARVB, GNA14, RNU6-1303P, RN7SL253P, GRID2, TMEM269, BBOX1-AS1, SNORD114-18, WDR49, RNA5SP53,
STARD13, RNU6-435P, MIR4462, TAFA2, LINC01182, FGL1, WASF1, DIRC3-AS1, TMA16, ADGRL3, RNU6-494P, CDC40, TRDMT1, LIMD1-AS1, SACM1L, CRADD, ZSCAN29, TUBGCP4, COL19A1, EHD4-AS1, LINC02313, UTP20, RIMS2, FZD8, PPP1CB,
LINC01507, RN7SKP28, RHOH, LINC01034, FAM9C, LINC02435, RNU6ATAC39P, SLC6A15, LRIG1, NT5DC1, BMP4, SNORD114-17, GNG12, BIRC8, VN1R4, CFAP57, RNU6-838P, RN7SKP10, MIR610, MARCHF4, RNA5SP146, CUL3, RNA5SP362, RN7SL408P, PLEKHA5,
CCDC172, UGCG, RNF19B, LINC01695, ARGLU1, RNU1-98P, GLCCI1, CDKN3, MIRLET7A2, VDAC1, PLOD2, KLHL38, APOBEC2, MAT2B, LINC00477, SOX5, LINC00392, RN7SL184P, RNU1-138P, OST4, AGBL5-IT1, EMILIN1, KHK, HPRT1, RN7SL303P,
LINC02045, LINC02046, HOXB1, PRDM11, PDGFD, FRZB, RNU6-1122P, OR2AT4, SLCO2B1, LINC02266, FBXO48, APLF, CFAP54, LINC02060, RNU7-187P, ERBIN, SNORD114-16, DYNAP, EML4, KCTD9, CDCA2, PPP2R2B, ACOD1, SNORD74B, ZNF217,
RANBP9, ATOH7, CRNKL1, CFAP61, MIR100, BACE1-AS, DNM3, RNU6-150P, AGBL5-AS1, LINC02267, WASL, LINC01607, LINC02272, HAP1, RN7SL399P, EIF1, GAST, RNA5SP442, ARHGDIA, MIR1245A, CLSPN, AGO4, RNU6-797P, LINC02881, GNG12-AS1,
MIR379, HEY1, MIR600HG, MIR3940, RN7SL519P, TMPRSS12, SYT4, MTERF2, TMEM263, NAV2-AS2, LINC00851, SENP5, SACS-AS1, ZNF683, MPZL1, RNU6-1277P, SNORD114-15, IFT74-AS1, STX18-IT1, RNU1-18P, INKA2-AS1, DDX20, RN7SL700P, MIR374B, MIR421,
CCDC121, GPN1, RPPH1-3P, GDF7, VCPKMT, APTR, RSBN1L, PLN, MIR411, CCNA2, GPC6, ZNF512, THUMPD3-AS1, SRGAP3, THUMPD3, SETD5, SP5, TTC32, RN7SKP126, MIR299, AMPD3, SNORD114-14, VGLL2, PRSS48, PKD2L2,
OR51B6, OR51M1, CCNG1, SIPA1L1, TSSK1B, RICTOR, OMG, MAP4K3, DENND6A-AS1, RNU6-88P, HSD17B1, ZNF335, KMT5B, ZNF14, TOE1, FAHD1, COQ2, GOLGB1, CPS1, SEC22B, RNU6-607P, TMEM242, NSA2, SIRT4, LANCL1,
GALM, ELOA2, CXCL13, STAP2, PHF3, BABAM1, TAF5, RNU6-444P, CNOT1, TLL1, DDX19A, MPHOSPH8, ATP5F1B, ZC3H7B, H2BC5, TUBB4B, CALM3, EXOSC10, OSTC, TARDBP, UNC5B, SCO1, RNA5SP46, MARCHF6, ENPP3,
SMAD9, PEX12, TMEM244, HAGH, FAM156A, TTC21B, PROX1, RNU6-681P, RPL11, CFDP1, SULT1B1, DNAJB14, SF3B6, MARCKS, POC1A, MYH1, BFSP2-AS1, RNU2-65P, JHY, CUL5, CMTM6, LUZP2, PPP5D1P, ZPLD1, NAV2,
FBXO28, GLDN, GFM2, SUSD6, FAM228B, PNP, NOD1, DIP2B, FAM161A, C1QTNF2, HSPA2, MDS2, CCL27, SALRNA1, LINC02510, ILF2, MIR920, SOX5-AS1, ERMP1, LINC01353, TSTD3P, ZNF608, SLC51B, LNX1-AS1, UBP1,
COLGALT1, DCAF17, SIRT2, PTCD3, MED23, NCR3LG1, MIR3622B, PDHB, WDFY3-AS1, MIR380, MYPN, POLR1A, KRTAP11-1, CLSTN2-AS1, MIR3152, AOPEP, STIP1, PLPP1, ABRACL, ICE2, RNA5SP168, IMPG2, RBM25, RORA-AS1, BBS4,
EFHC1, RNU6-256P, KDM5B, FITM1, RNU6-148P, B9D2, ATG101, HIRIP3, HIGD2B, CTNNAL1, NAALADL2-AS2, MIR4704, RNU6-967P, KCNJ6, ADPRM, SCN2A, MUC13, CETN3, PNLIPRP3, NFKBIB, INO80E, RNU6-296P, APRT, MR1, PRR5L,
SMG6-IT1, TM4SF4, RNU5F-7P, CCNJ, FAM32A, DLEU1, PDE6C, H2AC11, PIK3CA, RNU7-65P, PRC1, MPND, RN7SKP185, MIR3655, MIR1204, DCP1B, PNRC1, POFUT3, CACNA2D3-AS1, ELOA, SNRNP48, LMO7-AS1, LINC01124, PRICKLE2-AS3, RNU6-451P,
RNU1-54P, RNY4P37, NDUFA2, MSL3, TMEM234, MIR30A, FCHO2, CCDC85B, RNY1P8, ANKZF1, FAM47B, PVT1, TTLL12, BOD1, LINC01259, DEFB119, RNU6-754P, ATG9A, DIDO1, LINC01023, PRMT1, H3C1, SPMIP11, MUTYH, BBS10,
SNAPC3, MIR548BB, A1BG-AS1, LINC02037, TAF6, KLHL20, AHR, GNA14-AS1, SGSM3, MEG9, ZNF471, GRM8, C21orf91, MRPL42, H2BC11, PTGES, CTSS, NSD3, LETM2, PTCH2, GID8, MRPL4, TTBK2, MIR1197, PRL,
KDM6A, UBE2E2-DT, METTL8, TESK2, RADIL, DENND2C, CLCN3, GEMIN6, KYNU, NEK1, MTFR1, FJX1, AP2B1, ADPGK-AS1, ZNF653, VWC2L, CDC27, PLEKHO2, RNU6-745P, SRSF7, NDST3, MIR4776-1, CNPY4, RNU6-1195P, SNORD59A,
BIRC6, ABR, PRRG4, LINC02433, C2CD5, PLK4, MIR323A, RNU6-921P, PITPNA-AS1, RNF157, FHIP1A, EIF3I, CD200R1L, MIR100HG, ARF3, CCNL2, LAMTOR3, PRAMEF12, LINC00376, INPP5K, PDF, IFI44, ANGEL2, SPTY2D1, HRH4,
PPIL3, NSD1, THRAP3, RN7SKP133, TBC1D4, ANKRD1, NTS, DCPH1, UBTD2, LINC01465, NIF3L1, RNU6-128P, MIRLET7I, CHMP4C, NPAS2, GIT2, LINC01164, PBX1, RN7SL681P, CNMD, RMND1, HHIP, STAM2, ALAS1, CMAHP,
TAS1R2, P2RY12, RNA5SP217, FCGRT, UQCC1, GDF5-AS1, SERINC5, UBE2E2, LINC02471, BDKRB1, STX17, USP45, IK, POU6F2-AS1, MIR758, IGFL2-AS1, SRRT, INHBA, ZSCAN4, RNU4-61P, LINC02035, STX17-AS1, DPYSL2, TRAV13-1, DUSP22,
TUT7, RNU6-1045P, IKZF3, MIR6082, SPATS2, NEK2, FHIP1A-DT, SNORA23, AFM, LINC01214, ZEB1-AS1, RNU7-97P, PROP1, ZNF622, RN7SL47P, OR4F6, YPEL5, DNAH11, PABPN1, OR5B2, SLC25A24, MANSC4, H1-4, PNMA2, RNU6-559P,
CPSF6, BNIP3L, RN7SL234P, ZSCAN16-AS1, FMN2, RXFP1, CYYR1-AS1, RNU6-431P, OSBP, ATG3, CDK1, TET2-AS1, RNU6-367P, CREB1, ZFAND1, SNORA5A, IFNA6, NOA1, POLR2B, SFTPA2, SNORD60, LINC00557, MIR3664, CLPTM1, LINC00920,
RNA5SP33, FUT8, UGT2B4, TXNDC9, OR13C8, CREBZF, CC2D2A, BLTP3B, CPB1, LAMB2, H1-1, AGPAT5, RBPMS, BORCS8-MEF2B, ADPGK, THAP10, THAP7, AIFM3, LZTR1, THAP7-AS1, P2RX6, RNU2-23P, MIR4298, ZBTB44, DGUOK,
DNAJB13, RNU4-73P, H4C1, PCAT6, RFXANK, GPD2, MIR10A, MAB21L2, SNHG19, LINC00924, MYD88, NLRX1, SACS, RPL5, SLC35A5, MCPH1-AS1, PJA2, RNU6-477P, LUZP6, SLC15A5, HTR1B, BMPR1A, HDLBP, FBXL3, CRISP3,
MIR329-1, RNU6-999P, PLCH1-AS1, TERC, FAM87A, MIR221, USP33, CAMK2G, LINC01824, COA7, MIR6090, ASCC2, MIR1262, PIGZ, SFT2D2, RNU6-994P, PTTG1, RNU6-540P, RAD9B, MIR656, RNA5SP114, RNU6-926P, ADAM9, FIBP, CFAP144,
ACAT2, TMEM108, ODAD2, SLC12A4, C12orf60, PGPEP1L, MMP2-AS1, MTRNR2L3, TM2D2, SNORA5C, SLITRK1, WBP11, ZNF225, RNU6-920P, BORCS8, OR5B17, HOXB4, SLU7, FAM50B, RNU4-76P, TRAF7, RNLS, OOEP-AS1, RNY3P16, PHYHIPL,
VDAC3, MIR125B2, MIR552, HMGXB4, ARSD-AS1, MIR320D1, RN7SKP44, ESPNL, NUP88, BACE2, CHP2, RNU6-1092P, PDE3B, NXF1, RN7SL731P, RN7SL26P, ASF1A, RN7SL778P, TYW5, TM4SF18, DNAJC6, MIR329-2, LINC02460, FBN2, RP1L1,
DRGX, CERK, SNORD90, PSMA1, BORCS6, TNRC18, SNX10, MTERF3, SON, DYNLT1, MPRIP-AS1, MAB21L3, CFL2, HAO2-IT1, EED, GRB10, MAGOHB, RN7SL96P, RNA5SP352, ENHO, MIR548AY, IRGM, PTDSS1, ERVW-1, MIR3197,
RN7SL113P, KIF24, CARINH, VPS29, TMEM156, SP100, SIRT7, LINC00317, RN7SL267P, MIR1289-2, NSL1, TATDN3, MORC3, MIR2681, PRNCR1, LINC01621, LIN9, HAO2, PDE8A, GCN1, BNC1, NFYC, LGI1, LINC00705, FGL2,
AOAH, PDZD8, RNU6-740P, UBE2E3, HSD17B11, PGM1, RBPMS-AS1, B4GALT5, PDLIM1, CLDN4, LINC00470, LIVAR, MAIP1, CYB5R4, SSBP2, SLC39A8, C2CD2, SCAF4, MIR588, NDUFV2-AS1, RPAIN, ZNF654, RNU6-240P, ARID2, UTS2,
NRF1, RNU6-1147P, RNU6-436P, ZNF521, RNA5SP321, IFT81, SPEN, MIR222, ZBED8, OGFOD1, RNU6-1064P, RPPH1-2P, TMEM196, MIR410, COL5A1, DTD2, AGFG1, LINC00616, ZEB2-AS1, RNA5SP120

Transcription factor: DUX4 (double homeobox 4)
